Organism: Mus musculus
Source: miEAA, miRTarBase mature

microRNAs (2):
- mmu-miR-15a-5p
- mmu-miR-340-5p

microRNA set: Acsl1
